Factor: CG12219 (uncharacterized protein)
Species: Drosophila melanogaster
Database: GTRD 18.06
Method: at least one ChIP-seq meta-cluster of the factor in the promoter, -1000 to +100 bp from the transcription start site

Bound genes (209):
Ac78C, Acsf2, Act5C, Adsl, amon, AMPdeam, Amun, app, aralar1, Argk1, AsnS, asRNA:CR44512, asRNA:CR45682, asRNA:CR46005, bbg, bbx, C1GalTA, CAH3, CBP, CG10479, CG10555, CG10660, CG11357, CG1142, CG12643,
CG13038, CG13058, CG13101, CG13501, CG13631, CG13868, CG14965, CG14968, CG15784, CG1602, CG1607, CG16956, CG17075, CG17834, CG2246, CG2258, CG2816, CG2930, CG30411, CG31174, CG31431, CG31807, CG32100, CG32115, CG32243,
CG32687, CG32767, CG34056, CG34355, CG34417, CG3638, CG42240, CG42353, CG42784, CG43658, CG43850, CG44569, CG45064, CG45065, CG4586, CG46339, CG4766, CG4829, CG5335, CG5535, CG5910, CG6415, CG7330, CG7694, CG7737,
CG8034, CG9522, CG9981, chb, chif, Chs2, cnc, CngA, cpo, CR15345, Cyt-c1L, Dh31-R, dnc, Dpit47, Dpp10, dpr20, ds, dx, Dys, eIF2Bbeta, elav, FBgn0028336, FBgn0086080, FBgn0259700, fkh,
FoxK, fray, Fur1, GILT2, Gmap, grp, Gs2, Hex-A, Hexo2, Hmt4-20, Hr51, Hsp27, Hsp83, IntS6, jp, Kal1, Karl, l(1)G0320, lawc, lncRNA:CR32660, lncRNA:CR34335, lncRNA:CR42657, lncRNA:CR42794, lncRNA:CR43126, lncRNA:CR43287,
lncRNA:CR43716, lncRNA:CR44498, lncRNA:CR44503, lncRNA:CR44619, lncRNA:CR44651, lncRNA:CR44723, lncRNA:CR45111, lncRNA:CR45645, lncRNA:CR45650, lncRNA:CR45668, lncRNA:flam, Mad, magu, Mal-A5, mars, Moe, MRP, Msr-110, Mur2B, MYPT-75D, ND-ASHI, nej, Nepl19, Nepl20, NimC4,
nord, Nrx-1, Obp99b, org-1, OtopLa, out, pbl, pdgy, PGRP-LB, ph-p, pico, PIG-G, PIG-Q, pigs, Pih1D1, PKD, prage, prtp, Ptpmeg2, Rap2l, rdgC, Rdh1, Reck, Reph, RluA-1,
RpL39, RpL7A, RpS28b, Rtel1, Samuel, scaRNA:MeU5-C46, sea, Setd3, sff, shep, Sk2, SkpA, sls, sm, Sodh2, spri, Src64B, stet, subdued, Syx4, t-cup, Ten-a, Tob, Toll-7, tRNA:Ile-AAT-1-9,
tRNA:Leu-CAA-2-2, Tsp42Eq, Tsp42Er, Tsp5D, U2af50, Ugalt, Vps33B, vri, yin
